# response to copper ion

Organism: Mus musculus
Source: Gene Ontology annotations
Aspect: biological process
Evidence codes: IEA electronic annotation; ISO sequence orthology; ISS sequence or structural similarity

Any process that results in a change in state or activity of a cell or an organism (in terms of movement, secretion, enzyme production, gene expression, etc.) as a result of a copper ion stimulus.

Genes annotated directly (3):
- Atp7b (ATPase, copper transporting, beta polypeptide): involved in, IEA; ISO
- Il1a (interleukin 1 alpha): involved in, ISS; IEA; ISO
- Loxl2 (lysyl oxidase-like 2): involved in, ISS; IEA; ISO

Genes annotated directly: involved in, IEA (4):
- Cdk1 (cyclin dependent kinase 1)
- mt-Co1 (cytochrome c oxidase I, mitochondrial)
- mt-Cytb (cytochrome b, mitochondrial)
- Tfrc (transferrin receptor)

Genes annotated directly: involved in, ISO (4):
Cyp27b1 Cp Sord Sod3

Genes annotated directly: involved in, ISO; IEA (5):
- Lcat (lecithin cholesterol acyltransferase)
- Prnp (prion protein)
- Atp7a (ATPase, copper transporting, alpha polypeptide)
- Sod1 (superoxide dismutase 1, soluble)
- Aanat (arylalkylamine N-acetyltransferase)

Further genes annotated to more specific terms (17):
- Park7 (Parkinson disease (autosomal recessive, early onset) 7)
- Bace1 (beta-site APP cleaving enzyme 1)
- Becn1 (beclin 1, autophagy related)
- Aqp1 (aquaporin 1)
- Snca (synuclein, alpha)
- Mt1 (metallothionein 1)
- Aqp2 (aquaporin 2)
- Nfe2l1 (nuclear factor, erythroid derived 2,-like 1)
- Daxx (Fas death domain-associated protein)
- Nfe2l2 (nuclear factor, erythroid derived 2, like 2)
- Mt4 (metallothionein 4)
- Cyp1a1 (cytochrome P450, family 1, subfamily a, polypeptide 1)
- Hsf1 (heat shock factor 1)
- Mt3 (metallothionein 3)
- Prnd (prion like protein doppel)
- Muc2 (mucin 2)
- Mt2 (metallothionein 2)

Identifier: GO:0046688
Synonyms: response to copper
Parent terms: is a response to metal ion
Child terms with annotated genes: cellular response to copper ion (18); stress response to copper ion (8)
